Gene set: Coenzyme A
Species: Homo sapiens
Database: Harmonizome dataset DrugBank Drug Targets
Description: A thiol comprising a panthothenate unit in phosphoric anhydride linkage with a 3',5'-adenosine diphosphate unit; and an aminoethanethiol unit. (Chemical Entities of Biological Interest Ontology, CHEBI_15346)
Link: http://www.drugbank.ca/drugs/DB01992
Set type: drug
Association: protein-drug associations by manual literature curation
Measurement: association by literature curation

Genes (8):
- ACAT2 (acetyl-CoA acetyltransferase 2)
- CRAT (carnitine O-acetyltransferase)
- CS (citrate synthase)
- DBI (diazepam binding inhibitor, acyl-CoA binding protein)
- HMGCR (3-hydroxy-3-methylglutaryl-CoA reductase)
- KAT2A (lysine acetyltransferase 2A)
- KAT2B (lysine acetyltransferase 2B)
- KAT5 (lysine acetyltransferase 5)
